microRNA set: Smad4
Species: Mus musculus
Database: miEAA, miRTarBase mature

microRNAs (8):
- mmu-miR-23b-3p
- mmu-miR-26a-5p
- mmu-miR-324-3p
- mmu-miR-122-5p
- mmu-miR-27b-3p
- mmu-miR-24-3p
- mmu-miR-15a-5p
- mmu-miR-146b-5p
